Disease: myofibrillar myopathy 10
Species: Rattus norvegicus
Database: Alliance of Genome Resources disease annotations
Description: A myofibrillar myopathy characterized by onset of muscle pain, cramping, and exercise fatigue in the first or second decades of life that has material basis in homozygous or compound heterozygous mutation in the SVIL gene on chromosome 10p11.23.
Identifier: DOID:0112108
Synonyms: MFM10; SVIL-RELATED CONDITION
Parent terms: is a autosomal recessive disease; is a myofibrillar myopathy
Evidence codes: IEA electronic annotation

Associated genes (1):
- Svil (supervillin): implicated via orthology, IEA based on SVIL (Hsa)
